Organism: Homo sapiens
Source: Enrichr library ProteomicsDB 2020
Set type: proteins with high abundance in a cell line or tissue by mass spectrometry
Resource: https://www.proteomicsdb.org/

Genes (363):
ACAD11, ACADVL, ACAT1, ACOT13, ACP2, ACSS3, ACTBL2, ACYP1, ADAM9, ADAT1, AHDC1, AIFM1, AK2, AK4, ALCAM, ANKRD11, ANO1, ANPEP, APMAP, ARHGAP39, ARL8B, ASPDH, ATP10D, ATP2B4, ATP5PO,
ATP6AP1, ATP6AP2, B2M, B3GAT3, B4GALT5, BARD1, BASP1, BCOR, BNIP3, BNIP3L, BRPF3, BSCL2, BSG, C14orf119, C5, C9orf43, CALR, CANX, CARD9, CASZ1, CBFA2T2, CCDC102A, CD320, CD44, CD63,
CD68, CD70, CD99L2, CDCP1, CDH2, CDKN2C, CLPTM1, CNPY2, CNPY4, COL12A1, COL18A1, COL1A1, COL1A2, COL5A1, COL5A2, COLGALT1, COQ6, COX5A, COX6C, CRTAP, CSNK1E, CSPP1, CTHRC1, CTNNA1, CTSL,
CYB561D2, CYB5R3, CYCS, CYP4F22, DAD1, DDOST, DERL1, DHCR7, DHRS3, DMD, DNAJA4, DNAJB4, DNLZ, DPM3, DPYSL2, ECE1, EDEM3, EGFR, EHD2, ELOVL1, EMC3, EMP3, EPC1, ERP29, ERP44,
ESYT1, EVI5, FAAP100, FADS2, FAM162A, FAM177A1, FAM3A, FBLN2, FBXO11, FCER1G, FGF2, FKBP2, FKBP9, FLNA, FSTL1, FTH1, GALNS, GANAB, GATC, GBA1, GGCX, GLIPR1, GLRX2, GLRX5, GLT8D1,
GNA11, GNAS, GNG12, GOLGA7, GPC6, GPX8, GRHPR, GRPEL2, GTF2IRD1, HMOX1, HNF4A, HOOK3, HPSE, HSP90B1, HSPA13, HSPA9, HYOU1, IER3IP1, IGF2R, IGFBP7, IL1RAP, IL6ST, IRAG1, ISCA1, ITGB1,
ITGB8, ITM2B, KDM6A, KLHL11, KRTCAP2, LAMB1, LAMB2, LAMC1, LAMP1, LAMP2, LARP6, LATS1, LGALS1, LHFPL2, LMAN2, LMTK2, LOX, LOXL2, LPIN3, LRPAP1, LSM3, LYST, MANSC1, MANSC4, MARCKS,
MBLAC2, MDH2, MFSD1, MGAT4B, MMGT1, MMP14, MOSPD1, MPP2, MPZL1, MRRF, MSH5, MTHFD1L, MTMR10, MYOF, NAMPT, NARF, NAT14, NBEAL1, NCAM1, NCLN, NCS1, NCSTN, NDEL1, NEB, NR2F2,
NRP1, NSDHL, NSMCE2, NUDT21, P3H2, P3H4, P4HA1, P4HA2, PALM, PBXIP1, PDE1C, PDIA3, PDIA4, PDIA6, PGRMC1, PGRMC2, PHF12, PHF21A, PIK3C2G, PLD3, PLIN2, PLOD1, PLP2, PLXNA2, POFUT4,
POLI, POMK, POP1, POR, PPIB, PPIC, PRAF2, PRDX4, PRKCSH, PRKDC, PROX1, PSAT1, PSEN1, PSENEN, PSMG3, PTK7, PTPRK, PTPRS, PTTG1IP, PVR, RAB11B, RAB14, RAB23, RAB2A, RAB32,
RAB39A, RAB7A, RCN1, RDH10, RER1, REST, RGL2, RPN1, RPN2, RRAGA, RRAS, RTN1, RTN3, S100A10, S100A11, SCARB2, SCO1, SCP2, SDC4, SDCBP, SDF4, SEC61B, SEC63, SENP6, SERINC1,
SERPINE2, SERPINH1, SIGMAR1, SIK2, SIL1, SLC12A9, SLC16A2, SLC25A11, SLC25A24, SLC25A29, SLC25A32, SLC25A5, SLC35A2, SLC38A2, SLC39A1, SLC39A14, SLC52A2, SLC7A1, SNX14, SNX3, SOD2, SREBF2, SRPRB, SS18L2, SSR1,
STARD13, STMN2, STT3A, STX12, SUMF1, SYNGR1, SZT2, TAB3, TAGLN, TBX3, TFAP4, TFRC, THAP2, TIMM13, TIMM22, TIMM8A, TMED10, TMED4, TMED9, TMEM109, TMEM167A, TMEM43, TMEM59, TMEM70, TMX1,
TMX3, TNRC18, TNRC6C, TOMM7, TOR1B, TP53, TPBG, TPCN1, TPPP, TRAM1, TRERF1, TRIM36, TSPAN3, TTC21B, TUSC3, TXN2, TXNDC12, TXNDC15, TXNDC17, TXNDC5, U2AF1, UAP1, UBE2H, UBE2J2, UGGT2,
UQCR10, USP40, UTS2, VAMP3, VAMP7, VMA21, WDR73, WFS1, WLS, YKT6, ZBTB2, ZC3H13, ZFYVE16

Set: Breast BT-549 BTO:0002548 P001357
